Relations of Homo sapiens NDUFB7 in curated interaction databases, through Pathway Commons

NDUFB7 interacts with AGBL2 (IntAct/BioGRID) [PMID 32296183]; AGO2 (BioGRID) [PMID 19167051]; AIRIM (IntAct/BioGRID) [PMID 32296183]; ANKRD36B (IntAct/BioGRID) [PMID 32296183]; APEX1 (BioGRID) [PMID 28986522]; ATG9A (IntAct/BioGRID) [PMID 32296183]; ATP1B3 (BioGRID) [PMID 26344197]; ATP5PB (BioGRID) [PMID 26344197]; ATP6V0D1 (BioGRID) [PMID 26344197]; BCAR1 (BioGRID) [PMID 33001583]; CAPN1 (BioGRID) [PMID 12358155]; CCDC24 (IntAct/BioGRID) [PMID 32296183]; CCNC (IntAct/BioGRID) [PMID 32296183]; CD55 (BioGRID) [PMID 22939629]; CDCA7L (IntAct/BioGRID) [PMID 32296183]; CDKN2D (IntAct/BioGRID) [PMID 32296183]; CHCHD4 (BioGRID) [PMID 33961781]; CHIC2 (IntAct/BioGRID) [PMID 32296183]; CINP (IntAct/BioGRID) [PMID 32296183]; CKAP4 (BioGRID) [PMID 21988832]; CLCNKA (IntAct) [PMID 32296183]; COX4I1 (BioGRID) [PMID 26344197]; CRELD1 (BioGRID) [PMID 33961781]; CTNNA3 (IntAct/BioGRID) [PMID 32296183]; DNAJC30 (BioGRID) [PMID 33961781].
NDUFB7 interacts with DSCR9 (IntAct) [PMID 35914814]; ENKD1 (IntAct/BioGRID) [PMID 32296183]; FAM161B (IntAct/BioGRID) [PMID 32296183]; FAM90A1 (IntAct/BioGRID) [PMID 32296183]; GEM (IntAct/BioGRID) [PMID 32296183]; GOLT1B (IntAct/BioGRID) [PMID 26496610]; GPATCH2L (IntAct/BioGRID) [PMID 32296183]; GYS1 (IntAct/BioGRID) [PMID 32296183]; HSPA1L (BioGRID) [PMID 22939629]; KRTAP10-10 (IntAct/BioGRID) [PMID 32296183]; LAMTOR3 (BioGRID) [PMID 22939629]; LMO2 (IntAct/BioGRID) [PMID 32296183]; MAGOHB (IntAct/BioGRID) [PMID 32296183]; MAK (IntAct/BioGRID) [PMID 21988832]; MEIS2 (IntAct/BioGRID) [PMID 32296183]; METAP2 (BioGRID) [PMID 33961781]; MKRN3 (IntAct/BioGRID) [PMID 32296183]; MLKL (IntAct/BioGRID) [PMID 21988832]; MMGT1 (IntAct/BioGRID) [PMID 26496610]; MPV17 (BioGRID) [PMID 22939629]; MRPL58 (BioGRID) [PMID 22939629]; MT-ND1 (IntAct/BioGRID) [PMID 19688755, 33961781]; MT-ND4 (IntAct/BioGRID) [PMID 19688755, 33961781]; MT-ND5 (BioGRID) [PMID 33961781]; NDUFA1 (BioGRID) [PMID 33961781].
NDUFB7 interacts with NDUFA10 (IntAct/BioGRID) [PMID 19688755, 26344197, 33961781]; NDUFA11 (IntAct) [PMID 19688755]; NDUFA12 (IntAct/BioGRID) [PMID 19688755, 24344204, 33961781]; NDUFA13 (IntAct) [PMID 19688755]; NDUFA2 (IntAct/BioGRID) [PMID 19688755, 22939629]; NDUFA4 (IntAct/BioGRID) [PMID 19688755, 27499296]; NDUFA5 (IntAct) [PMID 19688755]; NDUFA6 (IntAct) [PMID 12611891, 19688755]; NDUFA7 (IntAct/BioGRID) [PMID 19688755, 33961781]; NDUFA8 (IntAct/BioGRID) [PMID 19688755, 26186194, 28514442, 33961781]; NDUFA9 (IntAct/BioGRID) [PMID 19688755, 24344204, 33961781]; NDUFB1 (BioGRID) [PMID 33961781]; NDUFB10 (IntAct/BioGRID) [PMID 19688755, 22939629, 31536960]; NDUFB11 (IntAct/BioGRID) [PMID 19688755, 28514442, 33961781]; NDUFB2 (BioGRID) [PMID 32296183]; NDUFB3 (IntAct/BioGRID) [PMID 19688755, 33961781]; NDUFB5 (IntAct/BioGRID) [PMID 19688755, 28514442, 33961781]; NDUFB6 (BioGRID) [PMID 31536960, 33961781]; NDUFB8 (IntAct/BioGRID) [PMID 19688755, 33961781]; NDUFB9 (IntAct/BioGRID) [PMID 19688755, 26344197, 31536960, 33961781]; NDUFC2 (IntAct/BioGRID) [PMID 19688755, 33961781]; NDUFS1 (IntAct) [PMID 19688755]; NDUFS2 (IntAct) [PMID 19688755]; NDUFS3 (IntAct/BioGRID) [PMID 19688755, 24344204, 27499296]; NDUFS4 (IntAct/BioGRID) [PMID 19688755, 33961781].
NDUFB7 interacts with NDUFS5 (IntAct/BioGRID) [PMID 19688755, 24344204, 33961781]; NDUFS6 (IntAct/BioGRID) [PMID 19688755, 28514442, 33961781]; NDUFS7 (IntAct/BioGRID) [PMID 19688755, 28514442, 33961781]; NDUFS8 (IntAct/BioGRID) [PMID 19688755, 33961781]; NDUFV1 (IntAct/BioGRID) [PMID 19688755, 33961781]; NDUFV2 (IntAct/BioGRID) [PMID 19688755, 33961781]; NDUFV3 (IntAct/BioGRID) [PMID 19688755, 33961781]; NFKBIB (IntAct/BioGRID) [PMID 32296183]; NFKBID (IntAct/BioGRID) [PMID 32296183]; PHB2 (BioGRID) [PMID 26344197]; RAB5C (IntAct/BioGRID) [PMID 26496610]; RAB7A (IntAct/BioGRID) [PMID 26496610]; RCOR3 (IntAct/BioGRID) [PMID 32296183]; RECK (BioGRID) [PMID 32296183]; RIPPLY1 (IntAct/BioGRID) [PMID 32296183]; RIPPLY2 (IntAct/BioGRID) [PMID 32296183]; SCNM1 (IntAct/BioGRID) [PMID 32296183]; SLC25A12 (BioGRID) [PMID 32877691]; SPRED1 (IntAct) [PMID 32814053]; SPRED2 (IntAct/BioGRID) [PMID 32296183]; STRA6 (IntAct/BioGRID) [PMID 32296183]; TFAP4 (IntAct) [PMID 32296183]; TLE5 (IntAct/BioGRID) [PMID 32296183]; TOMM7 (BioGRID) [PMID 22939629]; TPR (IntAct/BioGRID) [PMID 30021884].
NDUFB7 interacts with UQCRC2 (BioGRID) [PMID 26344197]; UQCRQ (BioGRID) [PMID 22939629]; VDAC3 (BioGRID) [PMID 26344197]; YAP1 (BioGRID) [PMID 31619268]; ZMPSTE24 (BioGRID) [PMID 22939629]; ZNF330 (IntAct/BioGRID) [PMID 32296183]; ZNF417 (IntAct/BioGRID) [PMID 32296183]; ZNF564 (IntAct/BioGRID) [PMID 32296183]; ZNF587 (IntAct/BioGRID) [PMID 32296183]; ZRANB1 (BioGRID) [PMID 35944360].
NDUFB7 is affected by FAD (IntAct) [PMID 14681455, 16756485, 16828051, 24344204, 30030361]; FMN(3-) (IntAct) [PMID 14681455, 16756485, 16828051, 24344204, 30030361]; Fe2S2 iron-sulfur cluster (IntAct) [PMID 14681455, 16756485, 16828051, 24344204, 30030361]; Fe4S4 iron-sulfur cluster (IntAct) [PMID 14681455, 16756485, 16828051, 24344204, 30030361]; iron-sulfur cluster (IntAct) [PMID 14681455, 16756485, 16828051, 24344204, 30030361].
NDUFB7 is in a complex with MT-ND1 (IntAct/CORUM) [PMID 12611891, 14681455, 16756485, 16828051, 24344204, 30030361]; MT-ND2 (IntAct/CORUM) [PMID 12611891, 14681455, 16756485, 16828051, 24344204, 30030361]; MT-ND3 (IntAct/CORUM) [PMID 12611891, 14681455, 16756485, 16828051, 24344204, 30030361]; MT-ND4 (IntAct/CORUM) [PMID 14681455, 15317750, 16756485, 16828051, 24344204, 30030361]; MT-ND4L (IntAct/CORUM) [PMID 12611891, 14681455, 16756485, 16828051, 24344204, 30030361]; MT-ND5 (IntAct/CORUM) [PMID 12611891, 14681455, 15317750, 16756485, 16828051, 24344204 and 1 more]; MT-ND6 (IntAct/CORUM) [PMID 12611891, 14681455, 16756485, 16828051, 24344204, 30030361]; NDUFA1 (IntAct/CORUM) [PMID 12611891, 14681455, 16756485, 16828051, 24344204, 30030361]; NDUFA10 (IntAct/CORUM) [PMID 12611891, 14681455, 16756485, 16828051, 24344204, 30030361]; NDUFA11 (IntAct/CORUM) [PMID 12611891, 14681455, 16756485, 16828051, 24344204, 30030361]; NDUFA12 (IntAct/CORUM) [PMID 12611891, 14681455, 16756485, 16828051, 24344204, 30030361]; NDUFA13 (IntAct/CORUM) [PMID 12611891, 14681455, 16756485, 16828051, 24344204, 30030361]; NDUFA2 (IntAct/CORUM) [PMID 12611891, 14681455, 16756485, 16828051, 24344204, 30030361]; NDUFA3 (IntAct/CORUM) [PMID 12611891, 14681455, 16756485, 16828051, 24344204, 30030361]; NDUFA4 (CORUM) [PMID 12611891, 15317750]; NDUFA5 (IntAct/CORUM) [PMID 12611891, 14681455, 16756485, 16828051, 24344204, 30030361]; NDUFA6 (IntAct/CORUM) [PMID 12611891, 14681455, 16756485, 16828051, 24344204, 30030361]; NDUFA7 (IntAct/CORUM) [PMID 12611891, 14681455, 16756485, 16828051, 24344204, 30030361]; NDUFA8 (IntAct/CORUM) [PMID 12611891, 14681455, 16756485, 16828051, 24344204, 30030361]; NDUFA9 (IntAct/CORUM) [PMID 12611891, 14681455, 16756485, 16828051, 24344204, 30030361]; NDUFAB1 (IntAct/CORUM) [PMID 12611891, 14681455, 15317750, 16756485, 16828051, 24344204 and 1 more]; NDUFB1 (IntAct/CORUM) [PMID 12611891, 14681455, 15317750, 16756485, 16828051, 24344204 and 1 more]; NDUFB10 (IntAct/CORUM) [PMID 12611891, 14681455, 15317750, 16756485, 16828051, 24344204 and 1 more]; NDUFB11 (IntAct/CORUM) [PMID 12611891, 14681455, 15317750, 16756485, 16828051, 24344204 and 1 more]; NDUFB2 (IntAct/CORUM) [PMID 12611891, 14681455, 15317750, 16756485, 16828051, 24344204 and 1 more].
NDUFB7 is in a complex with NDUFB3 (IntAct/CORUM) [PMID 12611891, 14681455, 15317750, 16756485, 16828051, 24344204 and 1 more]; NDUFB4 (IntAct/CORUM) [PMID 12611891, 14681455, 15317750, 16756485, 16828051, 24344204 and 1 more]; NDUFB5 (IntAct/CORUM) [PMID 12611891, 14681455, 15317750, 16756485, 16828051, 24344204 and 1 more]; NDUFB6 (IntAct/CORUM) [PMID 12611891, 14681455, 15317750, 16756485, 16828051, 24344204 and 1 more]; NDUFB8 (IntAct/CORUM) [PMID 12611891, 14681455, 15317750, 16756485, 16828051, 24344204 and 1 more]; NDUFB9 (IntAct/CORUM) [PMID 12611891, 14681455, 15317750, 16756485, 16828051, 24344204 and 1 more]; NDUFC1 (IntAct/CORUM) [PMID 12611891, 14681455, 16756485, 16828051, 24344204, 30030361]; NDUFC2 (IntAct/CORUM) [PMID 12611891, 14681455, 15317750, 16756485, 16828051, 24344204 and 1 more]; NDUFS1 (IntAct/CORUM) [PMID 12611891, 14681455, 16756485, 16828051, 24344204, 30030361]; NDUFS2 (IntAct/CORUM) [PMID 12611891, 14681455, 16756485, 16828051, 24344204, 30030361]; NDUFS3 (IntAct/CORUM) [PMID 12611891, 14681455, 16756485, 16828051, 24344204, 30030361]; NDUFS4 (IntAct/CORUM) [PMID 12611891, 14681455, 16756485, 16828051, 24344204, 30030361]; NDUFS5 (IntAct/CORUM) [PMID 12611891, 14681455, 16756485, 16828051, 24344204, 30030361]; NDUFS6 (IntAct/CORUM) [PMID 12611891, 14681455, 16756485, 16828051, 24344204, 30030361]; NDUFS7 (IntAct/CORUM) [PMID 12611891, 14681455, 16756485, 16828051, 24344204, 30030361]; NDUFS8 (IntAct/CORUM) [PMID 12611891, 14681455, 16756485, 16828051, 24344204, 30030361]; NDUFV1 (IntAct/CORUM) [PMID 12611891, 14681455, 16756485, 16828051, 24344204, 30030361]; NDUFV2 (IntAct/CORUM) [PMID 12611891, 14681455, 16756485, 16828051, 24344204, 30030361]; NDUFV3 (IntAct/CORUM) [PMID 12611891, 14681455, 16756485, 16828051, 24344204, 30030361].